# positive regulation of mRNA metabolic process

Organism: Danio rerio
Source: Gene Ontology annotations
Aspect: biological process
Evidence codes: IEA electronic annotation

Any process that activates or increases the frequency, rate or extent of mRNA metabolic process.

Genes annotated directly (1):
- upf1 (UPF1 RNA helicase and ATPase): involved in, IEA

Further genes annotated to more specific terms (51):
- zc3h12aa (zinc finger CCCH-type containing 12Aa)
- ago3b (argonaute RISC catalytic component 3b)
- alkbh5 (alkB homolog 5, RNA demethylase)
- ythdf2 (YTH N6-methyladenosine RNA binding protein F2)
- tut7 (terminal uridylyl transferase 7)
- cnot9 (CCR4-NOT transcription complex subunit 9)
- dhx37 (DEAH-box helicase 37)
- cnot3a (CCR4-NOT transcription complex, subunit 3a)
- plekhn1 (pleckstrin homology domain containing N1)
- cnot7 (CCR4-NOT transcription complex, subunit 7)
- rbmx (RNA binding motif protein X-linked)
- noctb (nocturnin b)
- cnot6l (CCR4-NOT transcription complex subunit 6 like)
- tnrc6c1 (trinucleotide repeat containing adaptor 6C1)
- mettl14 (methyltransferase 14, N6-adenosine-methyltransferase non-catalytic subunit)
- samd4a (sterile alpha motif domain containing 4A)
- tut4 (terminal uridylyl transferase 4)
- zc3h12ab (zinc finger CCCH-type containing 12Ab)
- patl1 (PAT1 homolog 1, processing body mRNA decay factor)
- dicer1 (dicer 1, ribonuclease III)
- dcps (decapping enzyme, scavenger)
- helz (helicase with zinc finger)
- mettl3 (methyltransferase like 3)
- celf4 (CUGBP, Elav-like family member 4)
- pan2 (poly(A) specific ribonuclease subunit PAN2)
- pabpn1l (PABPN1 like, cytoplasmic)
- pan3 (poly(A) specific ribonuclease subunit PAN3)
- dcp1a (decapping mRNA 1A)
- rc3h1b (ring finger and CCCH-type domains 1b)
- patl2 (PAT1 homolog 2)
- cnot1 (CCR4-NOT transcription complex, subunit 1)
- pde12 (phosphodiesterase 12)
- fxr1 (FMR1 autosomal homolog 1)
- tut1 (terminal uridylyl transferase 1, U6 snRNA-specific)
- zgc:114130 (zgc:114130)
- mettl16 (methyltransferase 16, N6-methyladenosine)
- dazap1 (DAZ associated protein 1)
- celf3a (cugbp, Elav-like family member 3a)
- rbm24a (RNA binding motif protein 24a)
- cnot2 (CCR4-NOT transcription complex, subunit 2)
- sb:cb81 (sb:cb81)
- parn (poly(A)-specific ribonuclease (deadenylation nuclease))
- zfp36l1a (ZFP36 like 1 zinc finger CCCH-type a)
- zgc:162730 (zgc:162730)
- mov10b.2 (Mov10 RNA helicase b, tandem duplicate 2)
- dis3l2 (DIS3 like 3'-5' exoribonuclease 2)
- mov10b.1 (Mov10 RNA helicase b, tandem duplicate 1)
- nocta (nocturnin a)
- ago2 (argonaute RISC catalytic component 2)
- cnot4a (CCR4-NOT transcription complex, subunit 4a)
- zfp36l2 (ZFP36 like 2 zinc finger CCCH-type)

Identifier: GO:1903313
Synonyms: positive regulation of mRNA metabolism; up regulation of mRNA metabolic process; up regulation of mRNA metabolism; up-regulation of mRNA metabolic process; up-regulation of mRNA metabolism; upregulation of mRNA metabolic process
Parent terms: is a positive regulation of RNA metabolic process; is a regulation of mRNA metabolic process
Regulates: positively regulates mRNA metabolic process
Child terms with annotated genes: positive regulation of mRNA processing (5); positive regulation of mRNA catabolic process (47)
